Disease: congenital disorder of glycosylation Ih
Species: Mus musculus
Database: Alliance of Genome Resources disease annotations
Description: A congenital disorder of glycosylation I that is characterized by gastrointestinal symptoms (diarrhea, vomiting, feeding problems with failure to thrive, protein-losing enteropathy), edema and ascites (including hydrops fetalis), hepatomegaly, renal tubulopathy, coagulation anomalies due to thrombocytopenia, brain involvement (psychomotor delay, seizures, ataxia), facial dysmorphism (low-set ears and retrognathia), pes equinovarus, and muscular hypotonia and has material basis in heterozygous mutation in the gene encoding dolichyl-P-glucose:Glc-1-Man-9-GlcNAc-2-PP-dolichyl-alpha-3-glucosyltransferase on chromosome 11q14.
Identifier: DOID:0080560
Synonyms: ALG8-CDG; ALG8 CONGENITAL DISORDER OF GLYCOSYLATION; CDG1H; CDG IH; CDGIH; congenital disorder of glycosylation 1h
Parent terms: is a congenital disorder of glycosylation type I; is a autosomal recessive disease
Evidence codes: IEA electronic annotation

Associated genes (1):
- Alg8 (ALG8 alpha-1,3-glucosyltransferase): implicated via orthology, IEA based on ALG8 (Hsa)
